microRNA set: response to electrical stimulus
Species: Homo sapiens
Database: miEAA, miRPathDB GO Biological process mature

microRNAs (1):
- hsa-miR-29a-3p
